Phenotype: Perianal abscess
Species: Homo sapiens
Database: Human Phenotype Ontology gene annotations
Description: The presence of an abscess located around the anus.
Identifier: HP:0009789
Parent terms: is a Cutaneous abscess; is a Abnormal anus morphology

Genes with this phenotype in their diseases (13):
- CYBC1 (cytochrome b-245 chaperone 1): granulomatous disease, chronic, autosomal recessive, 5 (OMIM:618935, 2/8)
- ELANE (elastase, neutrophil expressed): Cyclic neutropenia (ORPHA:2686, occasional)
- ELF4 (E74 like ETS transcription factor 4): autoinflammatory syndrome, familial, X-linked, Behcet-like 2 (OMIM:301074, 1/3)
- G6PC3 (glucose-6-phosphatase catalytic subunit 3): autosomal recessive severe congenital neutropenia due to G6PC3 deficiency (OMIM:612541, 2/12)
- IKZF3 (IKAROS family zinc finger 3): immunodeficiency 84 (OMIM:619437, 1/3)
- IL10RA (interleukin 10 receptor subunit alpha): inflammatory bowel disease 28 (OMIM:613148, 1/1)
- IL10RB (interleukin 10 receptor subunit beta): inflammatory bowel disease 25 (OMIM:612567, 1/2)
- MAX (MYC associated transcriptional regulator X): polydactyly-macrocephaly syndrome (OMIM:620712, 1/3)
- MNX1 (motor neuron and pancreas homeobox 1): Currarino triad (OMIM:176450)
- NCF2 (neutrophil cytosolic factor 2): granulomatous disease, chronic, autosomal recessive, cytochrome b-positive, type 2 (OMIM:233710, 1/7)
- RIPK1 (receptor interacting serine/threonine kinase 1): immunodeficiency 57 (OMIM:618108, 3/4)
- SEC61A1 (SEC61 translocon subunit alpha 1): severe congenital neutropenia 11 (OMIM:620674, 1/1)
- TGFB1 (transforming growth factor beta 1): inflammatory bowel disease, immunodeficiency, and encephalopathy (OMIM:618213, 1/3)
